estrogen response element binding
Mus musculus, Gene Ontology annotations

Binding to an estrogen response element (ERE), a conserved sequence found in the promoters of genes whose expression is regulated in response to estrogen.

Identifier: GO:0034056
Synonyms: ERE binding
Parent terms: is a RNA polymerase II cis-regulatory region sequence-specific DNA binding
Aspect: molecular function
Evidence codes: IBA biological aspect of ancestor; IDA direct assay; IEA electronic annotation; ISO sequence orthology; ISS sequence or structural similarity

Genes annotated directly (4):
- Esr1 (estrogen receptor 1 (alpha)): enables, IBA; IEA; ISO
- Esr2 (estrogen receptor 2 (beta)): enables, IBA; ISO
- Esrrg (estrogen-related receptor gamma): enables, IDA PMID:10428842; IBA
- Trim24 (tripartite motif-containing 24): enables, ISS; IEA; ISO

Genes annotated directly: enables, IBA (7):
- Nr6a1 (nuclear receptor subfamily 6, group A, member 1)
- Nr3c1 (nuclear receptor subfamily 3, group C, member 1)
- Pgr (progesterone receptor)
- Esrrb (estrogen related receptor, beta)
- Esrra (estrogen related receptor, alpha)
- Nr3c2 (nuclear receptor subfamily 3, group C, member 2)
- Ar (androgen receptor)
